Organism: Mus musculus
Source: miEAA, GO Annotations indirect mature

microRNAs (9):
mmu-miR-3085-3p, mmu-miR-3059-5p, mmu-miR-1896, mmu-miR-181b-1-3p, mmu-miR-3064-5p, mmu-miR-3473c, mmu-miR-129-2-3p, mmu-miR-3071-5p, mmu-miR-129-1-3p

microRNA set: lipoxygenase pathway (GO:0019372)
